# Small Intestine-intestinal Enteroendocrine Cell

Organism: Homo sapiens
Source: Enrichr library Tabula Sapiens
Set type: marker genes of a cell type
Resource: https://tabula-sapiens-portal.ds.czbiohub.org/

Genes (100):
ACTG1, ATF3, B2M, BTG2, C6orf58, CALM1, CD63, CHGA, CHGB, DIRAS3, EEF1A1, EIF1, ERO1B, FOS, FOSB, FTH1, FTL, GAPDH, GAST, GHRL, GNAS, H3-3B, HSP90AA1, HSP90AB1, HSPA1A,
HSPA1B, HSPA5, HSPA8, IER2, JUN, JUND, KLF6, KRT8, LCN15, MT-ATP6, MT-CO1, MT-CO2, MT-CO3, MT-CYB, MT-ND1, MT-ND2, MT-ND3, MT-ND4, MT-ND5, MT1E, MT1G, MT1X, MT2A, MYL6, NTS,
PCSK1N, PDK4, PHGR1, PTMA, PYY, RHOB, RPL11, RPL12, RPL13A, RPL18, RPL19, RPL21, RPL28, RPL3, RPL30, RPL32, RPL34, RPL36, RPL37A, RPL41, RPL7A, RPL8, RPLP1, RPS11, RPS14,
RPS15, RPS18, RPS2, RPS23, RPS24, RPS27, RPS27A, RPS28, RPS29, RPS3, RPS3A, RPS4X, RPS6, RPS8, RPS9, S100A6, SCG5, SPINK1, SSR4, SST, TFF3, TMSB10, TPT1, TTR, UBB
